Organism: Homo sapiens
Source: ChEA3 tissue library, lymphatic
Content: genes co-expressed with the factor in samples of this tissue

Co-expressed genes (300):
PPARGC1B, CALM2P2, RFTN2, ZNF483, HOOK3, FBXL20, C5AR1, SLC24A4, BEST1, CREBRF, AP4S1, FERP1, MAGEB10, BTBD7, COX18, C8orf34, AC006946.12, PANK2, SOS2, HOATZ, CSF2RA, AL049794.1, CEP104, CHST15, SERBP1P1,
AC136289.1, RNF141, CHUK, RC3H1, IRGQ, SAV1, TSPAN19, PGLYRP1, SC22CB-1E7.1, KPNA4, HCN1, TERB2, PTGES3L, AGO3, SMCR8, FOXK1, PCDHGB8P, FBXW2, MTO1, TCP11L2, PIKFYVE, USP24, OLA1P2, RP11-153M7.3, RP11-34P1.1,
CYP1A2, RP11-169L17.3, SLC35E1, RP11-266L9.1, RP11-820K3.3, CDH18, RP11-56B16.1, RNF24, UST, USP32, DZIP1L, RPP14, CABP4, SLC36A3, CLEC4E, WHAMM, SLC2A14, ZNF587B, RPL12P11, SAMD8, EGLN1P1, CUL3, AGO4, ZNF429, DAND5,
APAF1, GYG2P1, BMS1P9, IRS2, MAP3K2, RP11-737O24.3, NANOGNB, UNGP1, RP5-961K14.2, KLF3, TMC7, AGFG1, CCNT1, GCLC, KLC1, NAMPTP1, RP11-390M11.1, FRAT2, SLC12A6, ZNF8, GGNBP1, TMC5, AL358113.1, SLC49A4, RP11-124D2.7,
FEM1B, ELK4, CXCR2, RP13-228J13.8, LNX2, NOCT, SH3GL1P2, TAS2R13, CD300LB, PSTK, ABHD1, ZNF639, DRC3, LMBR1, AFF1, NR2C2, CDS2, FHDC1, MAP2K4, RPS4XP13, ACP4, STX11, ZFX, BLOC1S3, SLC34A3,
ZNF850, C1DP1, SAMD5, RP11-543P15.1, HIPK3, KRT18P36, CBL, HS6ST1P1, FUT1, USP12PY, AGBL1, AC068044.1, RP11-386M24.4, NUAK2, NOL9, RP11-355K23B.1, POM121L8P, RP11-753B7.2, RP1L1, LGMNP1, KRT18P47, ICE2P2, RP11-350J20.9, GLIPR1L2, PIK3CA,
MTND4P22, RP11-486O13.3, RP11-188C12.2, CTD-2555K7.3, NCMAP, HPS6, LRRTM2, PSMD7P1, RP11-1134I14.4, S100A11P1, BTNL8, NTAN1, CTD-2207O23.10, PROK1, RP11-460N20.7, CRISP3, RP11-775J23.2, RP11-356C4.6, C11orf42, TSGA10, OTUD6A, RP11-446E9.1, RBM43, UBE2V1P2, CCNY,
OLIG1, ABHD17AP4, RP1-13D10.3, TNRC6B, SIRPAP1, KAT6A, BEND3P2, HNRNPCP3, CMTM5, AC004980.10, SUCLG2P2, ATP5MC2P4, FOXO1, RP11-302B13.5, UBQLN4P1, HNRNPKP4, ARHGAP26, AGO1, RP11-172F4.2, PEAK3, AC105339.1, SEC14L4, SLC16A6P1, PPARA, SACS,
PPP2R3A, ADGRE3, SP3P, CDC20B, ERC1, MAPK13, FANCD2OS, NUP43, ZXDA, AP003068.18, AC111200.2, MAK, NDST4, GPR107, HDAC5, PADI4, FNIP2, BCL2L14, CLEC7A, GNRHR2, LRP2BP, DNAJC13, PROK2, ATP11C, UBE2W,
ZNF724, CLDN16, SLC6A17, FCAR, AC090094.1, ZNF440, ZNF554, PAQR8, CIART, TBC1D15, MDS2, SSH2, REL, FNIP1, PANX1, MRPL37P1, CTD-3035D6.1, TMEM127, STAT5B, SPAST, DHX36, EVI5, GP5, MAK16, CSKMT,
AC115617.2, RP5-979D14.1, SLC30A6, LRRC74B, ANKRD36BP1, ASPA, ANKUB1, BMS1P11, FSD2, LGI1, CDC5L, TMEM105, SCAND3, SLC26A8, FARP2, POMT2, ARID5B, ZNF638, IGLC5, HECTD1, MAFG, ZBTB7A, TMEM268, KIAA0232, ENPP7P11,
RP11-34P13.15, ZNF788P, AL023875.1, IGF1R, C19orf48P, SNX27, MYOZ3, P2RY2, SNHG28, CLEC4D, CDKL4, AP000295.9, GPR157, KIAA0513, KIF1B, ZNF99, ZNF675, ZNF148, RAPGEF2, TMEM121, PRXL2C, ABCC1, TRO, RNF216, CEMIP2

Transcription factor: RBSN (rabenosyn, RAB effector)
